Organism: Homo sapiens
Source: KEA3, GTEx.coexp library
Content: genes co-expressed with the kinase across GTEx samples

Co-expressed genes (300):
HNRNPH1, ZNF518A, TRMT1, TBCD, NSUN5P1, AP1G2, RPS27A, RHOT2, POLM, RBM23, SLC75A1, CDK13, AKT2, PRP4K, PAN2, AFG3L1P, TIAL1, UNK, DDX56, ZNF83, ZNF862, CLUHP3, ZNF202, CDK10, NADSYN1,
MSANTD2, PRPF3, MAN2C1, ZNF75D, KHDC4, ZC3H11A, SH3BP5-AS1, POLI, ATAD3B, CIRBP, VPS16, SRSF5, INTS3, ZNF589, GSDMD, FAM193B, COQ4, CPNE1, PTBP1, RPL32P3, TMEM259, TTC31, ZNF76, ERCC5, D2HGDH,
SF1, COPS7B, ZNF226, GOLGB1, ZNF767P, TRMT2A, RBCK1, PGBD2, RBM39, LZTR1, PLXNB2, ZNF384, DPH7, AGAP6, DIDO1, PHYKPL, CXXC1, CCNL2, LEMD2, BRD2, STAG3L5P, OFD1, ADAT2, ZBTB40, E4F1,
SMARCD1, PAN3, FAAP100, MOGS, TMCO4, ZFP62, DMTF1, LMF2, RUSF1, ZNF335, ATF6B, FNBP4, HEXD, ARGLU1, STAT2, WDR73, GHDC, MRNIP, MDM4, LINC01089, SRSF1, RBM19, MAML1, SRSF6, PSMA3-AS1,
ANKHD1, DDX5, POFUT2, MYO15B, SRSF4, METTL17, ATG4B, SF3B1, SRSF2, GIGYF1, CLASRP, WDR33, CDRT4, RBMX, ZMIZ2, MOV10, HNRNPD, IRF3, TTC14, ALG13, ENGASE, SLC35E2B, GOLGA8B, PCED1A, CREBZF,
WDR11, RPS27, SEC24C, ZNF558, ZNF140, ANAPC2, FCSK, SPG7, RPL17, CCNT2, RBM6, SNRNP70, MED23, NUMA1, SYVN1, WDR59, ANKRD49, RBM10, ZBED5, STAT6, SLC38A10, INPPL1, PBX2, AKAP17A, PI4KB,
NAT9, ITFG2, ZSWIM8, EOLA1-DT, MAEA, EOLA2-DT, TMEM147-AS1, OGT, RBM25, CEP95, POGZ, WDR27, KAT2A, PRPF38B, PCNX3, ILF3, HNRNPA3, UBA7, PAXBP1, PIDD1, ATP13A1, ZNF655, IDUA, CSNK1D, CPSF7,
SKIC2, MBD6, TMEM214, EPOR, PNN, TTC17, RAD51-AS1, ZNF266, FHIP2B, POLR2H, ANKZF1, MZF1, PCGF3, DDX39B, THUMPD3-AS1, ZNF211, LUC7L, METTL3, TYK2, ZNF182, RBM5, LENG8, SRCAP, MED12, CNOT3,
E2F4, EME2, HOOK2, GAK, VPS28, RXRB, CDK5RAP3, MUTYH, TMEM234, CDK3, FUBP1, IKBKB, SUPT7L, SGSM3, PTPN23, AHSA2P, ZNF789, TAF1C, RAD9A, USP40, YJU2B, HEMK1, PARP10, PNISR, ARID1A,
MEN1, SREK1, PILRB, RGL3, PLA2G6, GGA3, GSAP, ZMYM6, CCDC57, SRSF7, PRKCSH, ZNF160, ENOSF1, ABCD4, TUG1, AUP1, ZNF700, SRRM2, SH2B1, NKTR, GATAD1, CHKB, U2AF2, DMAP1, ANAPC4,
RECQL5, FAM111A, ARRDC1, CTC1, METTL25B, KHNYN, PNKP, ABCC10, RSRP1, TELO2, GGA2, NEK8, RGL2, RPL27A, GOLGA2P5, ACCS, ZNF783, HDAC1, NEIL1, TOP3B, CUL7, SZT2, SMPD4, DDX17, LRRC14,
NXF1, SLC35H1, PIGO, APBB3, RER1, WDR6, ING5, RING1, STX16, TRA2A, ZNF587, ACIN1, TUBGCP6, ARHGAP8, RPL18, IP6K2, SRSF11, PPIL2, PPWD1, HAUS5, TIA1, PABPC1L, ZNF875, TNFRSF14, ZNF207

Kinase: CLK2 (CDC like kinase 2)
